Disease: Furunculosis
Species: Homo sapiens
Database: Rat Genome Database disease ontology annotations
Description: A persistent skin infection marked by the presence of furuncles, often chronic and recurrent. In humans, the causative agent is various species of STAPHYLOCOCCUS. In salmonid fish (SALMONIDS), the pathogen is AEROMONAS SALMONICIDA.
Identifier: DOID:9002053
Synonyms: Boils; Furuncle; Furuncles; Furunculoses
Parent terms: is a Fish Diseases; is a Staphylococcal Skin Infections
Evidence codes: ISO sequence orthology

Genes annotated directly (1):
- ASIP (agouti signaling protein): ISO from CTD PMID:32937126
